NPIPB5 (Homo sapiens): relations recorded in curated interaction databases

NPIPB5 interacts with APEX1 (BioGRID) [PMID 28986522]; MEOX2 (BioGRID) [PMID 32296183].